Gene list: Glucuronidation
Species: Homo sapiens
Database: Harmonizome dataset Reactome Pathways 2014
Link: http://www.reactome.org/PathwayBrowser/#/R-HSA-156588
Set type: pathway

Genes (19):
SLC35D1, UGDH, UGP2, UGT1A1, UGT1A3, UGT1A4, UGT1A5, UGT1A6, UGT1A7, UGT1A8, UGT1A9, UGT2A1, UGT2B10, UGT2B11, UGT2B15, UGT2B17, UGT2B28, UGT2B4, UGT2B7
